Marmota sibirica: curated Gene Ontology annotations
Source: UniProt-GOA
Evidence codes: ISS sequence or structural similarity

mitochondrial inner membrane (cellular component, GO:0005743)
- MT-CYB (Cytochrome b): located in, ISS
